Compound: Kinome_2676
Species: Homo sapiens
Database: DSigDB
Evidence: kinase inhibitor profiling, Roche panel

Targets (3):
- CSF1R (colony stimulating factor 1 receptor): Ki 12.5893 nM
- FLT1 (fms related receptor tyrosine kinase 1): Ki 7.94328 nM
- FLT3 (fms related receptor tyrosine kinase 3): Ki 3.98107 nM
